Phenotype: Panhypopituitarism
Organism: Homo sapiens
Source: Human Phenotype Ontology gene annotations
A pituitary functional deficit affecting all the anterior pituitary hormones (growth hormone, thyroid-stimulating hormone, follicle-stimulating hormone, luteinizing hormone, adrenocorticotropic hormone, and prolactin).
Identifier: HP:0000871
Parent terms: is a Anterior hypopituitarism

Genes with this phenotype in their diseases (31):
- CDON (cell adhesion associated, oncogene regulated): Microform holoprosencephaly (ORPHA:280200, occasional); Semilobar holoprosencephaly (ORPHA:220386, occasional); Midline interhemispheric variant of holoprosencephaly (ORPHA:93926, occasional); 2 more
- CRIPTO (cripto, EGF-CFC family member): Microform holoprosencephaly (ORPHA:280200, occasional); Semilobar holoprosencephaly (ORPHA:220386, occasional); Midline interhemispheric variant of holoprosencephaly (ORPHA:93926, occasional); 2 more
- DISP1 (dispatched RND transporter family member 1): Microform holoprosencephaly (ORPHA:280200, occasional); Semilobar holoprosencephaly (ORPHA:220386, occasional); Midline interhemispheric variant of holoprosencephaly (ORPHA:93926, occasional); 2 more
- DLL1 (delta like canonical Notch ligand 1): Microform holoprosencephaly (ORPHA:280200, occasional); Semilobar holoprosencephaly (ORPHA:220386, occasional); Midline interhemispheric variant of holoprosencephaly (ORPHA:93926, occasional); 2 more
- FGF8 (fibroblast growth factor 8): Microform holoprosencephaly (ORPHA:280200, occasional); Semilobar holoprosencephaly (ORPHA:220386, occasional); Midline interhemispheric variant of holoprosencephaly (ORPHA:93926, occasional); 2 more
- FGFR1 (fibroblast growth factor receptor 1): Microform holoprosencephaly (ORPHA:280200, occasional); Semilobar holoprosencephaly (ORPHA:220386, occasional); Lobar holoprosencephaly (ORPHA:93924, occasional)
- FOXH1 (forkhead box H1): Microform holoprosencephaly (ORPHA:280200, occasional); Semilobar holoprosencephaly (ORPHA:220386, occasional); Midline interhemispheric variant of holoprosencephaly (ORPHA:93926, occasional); 2 more
- GAS1 (growth arrest specific 1): Microform holoprosencephaly (ORPHA:280200, occasional); Semilobar holoprosencephaly (ORPHA:220386, occasional); Midline interhemispheric variant of holoprosencephaly (ORPHA:93926, occasional); 2 more
- GLI2 (GLI family zinc finger 2): Microform holoprosencephaly (ORPHA:280200, occasional); Semilobar holoprosencephaly (ORPHA:220386, occasional); holoprosencephaly 9 (OMIM:610829, 3/11); 3 more
- GLI3 (GLI family zinc finger 3): Pallister-Hall syndrome (ORPHA:672, occasional); Pallister-Hall syndrome (OMIM:146510)
- GRM7 (glutamate metabotropic receptor 7): neurodevelopmental disorder with seizures, hypotonia, and brain imaging abnormalities (OMIM:618922, 1/11)
- HESX1 (HESX homeobox 1): Hypothyroidism due to deficient transcription factors involved in pituitary development or function (ORPHA:226307, frequent)
- KATNIP (katanin interacting protein): Joubert syndrome 26 (OMIM:616784)
- LHX3 (LIM homeobox 3): Hypothyroidism due to deficient transcription factors involved in pituitary development or function (ORPHA:226307, frequent)
- LHX4 (LIM homeobox 4): Hypothyroidism due to deficient transcription factors involved in pituitary development or function (ORPHA:226307, frequent)
- MADD (MAP kinase activating death domain): deeah syndrome (OMIM:619004, 8/12)
- NODAL (nodal growth differentiation factor): Microform holoprosencephaly (ORPHA:280200, occasional); Semilobar holoprosencephaly (ORPHA:220386, occasional); Midline interhemispheric variant of holoprosencephaly (ORPHA:93926, occasional); 2 more
- PLCH1 (phospholipase C eta 1): Alobar holoprosencephaly (ORPHA:93925, occasional)
- POU1F1 (POU class 1 homeobox 1): Hypothyroidism due to deficient transcription factors involved in pituitary development or function (ORPHA:226307, frequent)
- PROP1 (PROP paired-like homeobox 1): Hypothyroidism due to deficient transcription factors involved in pituitary development or function (ORPHA:226307, frequent); pituitary hormone deficiency, combined, 2 (OMIM:262600)
- PTCH1 (patched 1): Microform holoprosencephaly (ORPHA:280200, occasional); Semilobar holoprosencephaly (ORPHA:220386, occasional); holoprosencephaly 7 (OMIM:610828, 1/8); 3 more
- RNF113A (ring finger protein 113A): trichothiodystrophy 5, nonphotosensitive (OMIM:300953, 1/2)
- SHH (sonic hedgehog signaling molecule): Microform holoprosencephaly (ORPHA:280200, occasional); Semilobar holoprosencephaly (ORPHA:220386, occasional); Midline interhemispheric variant of holoprosencephaly (ORPHA:93926, occasional); 2 more
- SIX3 (SIX homeobox 3): Microform holoprosencephaly (ORPHA:280200, occasional); Semilobar holoprosencephaly (ORPHA:220386, occasional); Midline interhemispheric variant of holoprosencephaly (ORPHA:93926, occasional); 2 more
- SMC1A (structural maintenance of chromosomes 1A): Semilobar holoprosencephaly (ORPHA:220386, occasional)
- SOX3 (SRY-box transcription factor 3): panhypopituitarism, X-linked (OMIM:312000); intellectual developmental disorder, X-linked, with panhypopituitarism (OMIM:300123)
- STAG2 (STAG2 cohesin complex component): Semilobar holoprosencephaly (ORPHA:220386, occasional); Alobar holoprosencephaly (ORPHA:93925, occasional)
- STIL (STIL centriolar assembly protein): Semilobar holoprosencephaly (ORPHA:220386, occasional); Midline interhemispheric variant of holoprosencephaly (ORPHA:93926, occasional); Lobar holoprosencephaly (ORPHA:93924, occasional); 1 more
- SUFU (SUFU negative regulator of hedgehog signaling): Microform holoprosencephaly (ORPHA:280200, occasional)
- TGIF1 (TGFB induced factor homeobox 1): Microform holoprosencephaly (ORPHA:280200, occasional); Semilobar holoprosencephaly (ORPHA:220386, occasional); Midline interhemispheric variant of holoprosencephaly (ORPHA:93926, occasional); 2 more
- ZIC2 (Zic family zinc finger 2): Microform holoprosencephaly (ORPHA:280200, occasional); Semilobar holoprosencephaly (ORPHA:220386, occasional); Midline interhemispheric variant of holoprosencephaly (ORPHA:93926, occasional); 2 more
